# regulation of skeletal muscle contraction by regulation of release of sequestered calcium ion

Organism: Sus scrofa
Source: Gene Ontology annotations
Aspect: biological process
Evidence codes: IBA biological aspect of ancestor

Any process that modulates the frequency, rate or extent of skeletal muscle contraction via the regulation of the release of sequestered calcium ion by sarcoplasmic reticulum into cytosol. The sarcoplasmic reticulum is the endoplasmic reticulum of striated muscle, specialised for the sequestration of calcium ions that are released upon receipt of a signal relayed by the T tubules from the neuromuscular junction.

Genes annotated directly (1):
- CASQ1 (calsequestrin 1): involved in, IBA

Identifier: GO:0014809
Parent terms: is a regulation of release of sequestered calcium ion into cytosol by sarcoplasmic reticulum; is a regulation of skeletal muscle contraction by calcium ion signaling
